Organism: Homo sapiens
Source: singleCellBase
Tissue: Gut

Markers, PMID 32060101 (10):
- KLRD1 (killer cell lectin like receptor D1)
- KLRB1 (killer cell lectin like receptor B1)
- KLRK1 (killer cell lectin like receptor K1)
- GZMA (granzyme A)
- GZMB (granzyme B)
- PRF1 (perforin 1)
- GZMH (granzyme H)
- NKG7 (natural killer cell granule protein 7)
- GNLY (granulysin)
- CTSW (cathepsin W)

Markers, PMID 32060101 (3):
- CD3D (CD3 delta subunit of T-cell receptor complex)
- CD8A (CD8 subunit alpha)
- CD8B (CD8 subunit beta)

Markers, PMID 32060101 (2):
CCR7 SELL

Markers, PMID 32060101 (2):
FOXP3, IL2RA

Markers, PMID 32060101 (2):
FOXP3, IL2RA

Markers, PMID 32060101 (3):
- CD3D (CD3 delta subunit of T-cell receptor complex)
- CD3E (CD3 epsilon subunit of T-cell receptor complex)
- CD3G (CD3 gamma subunit of T-cell receptor complex)

Cell type: T cells, Gut
Subtypes: Cytotoxic T cells; Naive or central memory T cells; Regulatory T cells (Treg)
Papers: Single-Cell Genomic Characterization Reveals the Cellular Reprogramming of the Gastric Tumor Microenvironment
